# cranial nerve development

Organism: Homo sapiens
Source: Harmonizome dataset GO Biological Process Annotations 2025
Set type: biological process
Association: gene-biological process associations from curated gene annotations
Measurement: association by literature curation

The process whose specific outcome is the progression of the cranial nerves over time, from its formation to the mature structure. The cranial nerves are composed of twelve pairs of nerves that emanate from the nervous tissue of the hindbrain. These nerves are sensory, motor, or mixed in nature, and provide the motor and general sensory innervation of the head, neck and viscera. They mediate vision, hearing, olfaction and taste and carry the parasympathetic innervation of the autonomic ganglia that control visceral functions. (Gene Ontology, GO_0021545)

Genes (14):
ACKR3 ATOH7 CHD7 CHRNB2 DCANP1 ERBB3 ISL1 NEUROG1 PAX2 POU4F1 SALL1 TFAP2A TIFAB TMEM126A

Link: http://amigo.geneontology.org/amigo/term/GO:0021545
